# Lesch-Nyhan syndrome

Organism: Mus musculus
Source: miEAA, MNDR mature

microRNAs (5):
- mmu-miR-106a-5p
- mmu-miR-106b-5p
- mmu-miR-17-5p
- mmu-miR-20a-5p
- mmu-miR-93-5p
